Gene list: T Follicular Helper Cells
Species: Homo sapiens
Database: Enrichr library PanglaoDB Augmented 2021
Set type: marker genes of a cell type
Resource: https://panglaodb.se/

Genes (110):
- ALOX5AP (arachidonate 5-lipoxygenase activating protein)
- AOAH (acyloxyacyl hydrolase)
- ARHGAP25 (Rho GTPase activating protein 25)
- ARHGAP30 (Rho GTPase activating protein 30)
- ARHGAP9 (Rho GTPase activating protein 9)
- BCL6 (BCL6 transcription repressor)
- BIN2 (bridging integrator 2)
- C11orf21 (chromosome 11 open reading frame 21)
- C1orf162 (chromosome 1 open reading frame 162)
- CCL4 (C-C motif chemokine ligand 4)
- CCR5 (C-C motif chemokine receptor 5)
- CD2 (CD2 molecule)
- CD200 (CD200 molecule)
- CD244 (CD244 molecule)
- CD247 (CD247 molecule)
- CD28 (CD28 molecule)
- CD300A (CD300a molecule)
- CD37 (CD37 molecule)
- CD3D (CD3 delta subunit of T-cell receptor complex)
- CD3E (CD3 epsilon subunit of T-cell receptor complex)
- CD4 (CD4 molecule)
- CD40LG (CD40 ligand)
- CD48 (CD48 molecule)
- CD5 (CD5 molecule)
- CD52 (CD52 molecule)
- CD53 (CD53 molecule)
- CD6 (CD6 molecule)
- CD84 (CD84 molecule)
- CEACAM21 (CEA cell adhesion molecule 21)
- CST7 (cystatin F)
- CXCR5 (C-X-C motif chemokine receptor 5)
- CYTH4 (cytohesin 4)
- CYTIP (cytohesin 1 interacting protein)
- DOK2 (docking protein 2)
- DPEP2 (dipeptidase 2)
- EVI2B (ecotropic viral integration site 2B)
- FGR (FGR proto-oncogene, Src family tyrosine kinase)
- GBP5 (guanylate binding protein 5)
- GIMAP1 (GTPase, IMAP family member 1)
- GIMAP2 (GTPase, IMAP family member 2)
- GIMAP4 (GTPase, IMAP family member 4)
- GIMAP5 (GTPase, IMAP family member 5)
- GIMAP6 (GTPase, IMAP family member 6)
- GIMAP7 (GTPase, IMAP family member 7)
- GIMAP8 (GTPase, IMAP family member 8)
- GMFG (glia maturation factor gamma)
- GNLY (granulysin)
- GPR171 (G protein-coupled receptor 171)
- GPR183 (G protein-coupled receptor 183)
- GPR65 (G protein-coupled receptor 65)
- GZMA (granzyme A)
- GZMB (granzyme B)
- GZMH (granzyme H)
- GZMK (granzyme K)
- HCLS1 (hematopoietic cell-specific Lyn substrate 1)
- HCST (hematopoietic cell signal transducer)
- ICOS (inducible T cell costimulator)
- IKZF1 (IKAROS family zinc finger 1)
- IL10RA (interleukin 10 receptor subunit alpha)
- IL16 (interleukin 16)
- IL18RAP (interleukin 18 receptor accessory protein)
- IL2RG (interleukin 2 receptor subunit gamma)
- IL6R (interleukin 6 receptor)
- ITGAL (integrin subunit alpha L)
- ITGB2 (integrin subunit beta 2)
- JAML (junction adhesion molecule like)
- LAPTM5 (lysosomal protein transmembrane 5)
- LCP2 (lymphocyte cytosolic protein 2)
- LSP1 (lymphocyte specific protein 1)
- LTB (lymphotoxin beta)
- MYO1F (myosin IF)
- MYO1G (myosin IG)
- NCF4 (neutrophil cytosolic factor 4)
- NCKAP1L (NCK associated protein 1 like)
- NKG7 (natural killer cell granule protein 7)
- P2RX7 (purinergic receptor P2X 7)
- P2RY10 (P2Y receptor family member 10)
- PARVG (parvin gamma)
- PDCD1 (programmed cell death 1)
- PIK3R5 (phosphoinositide-3-kinase regulatory subunit 5)
- PLEK (pleckstrin)
- PRF1 (perforin 1)
- PSTPIP1 (proline-serine-threonine phosphatase interacting protein 1)
- PTPRC (protein tyrosine phosphatase receptor type C)
- PYHIN1 (pyrin and HIN domain family member 1)
- RASAL3 (RAS protein activator like 3)
- S1PR4 (sphingosine-1-phosphate receptor 4)
- SASH3 (SAM and SH3 domain containing 3)
- SELL (selectin L)
- SELPLG (selectin P ligand)
- SH2D1A (SH2 domain containing 1A)
- SIRPG (signal regulatory protein gamma)
- SLA (Src like adaptor)
- SLAMF1 (signaling lymphocytic activation molecule family member 1)
- SLAMF6 (SLAM family member 6)
- SNX20 (sorting nexin 20)
- TAGAP (T cell activation RhoGTPase activating protein)
- TBC1D10C (TBC1 domain family member 10C)
- TBX21 (T-box transcription factor 21)
- TIPE2 (TNF alpha induced protein 8 like 2)
- TNFRSF1B (TNF receptor superfamily member 1B)
- TNFSF4 (TNF superfamily member 4)
- TNFSF8 (TNF superfamily member 8)
- TRAC (T cell receptor alpha constant)
- TRAF3IP3 (TRAF3 interacting protein 3)
- TRAT1 (T cell receptor associated transmembrane adaptor 1)
- TRBC1 (T cell receptor beta constant 1)
- UBASH3A (ubiquitin associated and SH3 domain containing A)
- VNN2 (vanin 2)
- ZAP70 (zeta chain of T cell receptor associated protein kinase 70)
